Organism: Homo sapiens
Source: miEAA, NPInter precursor

microRNAs (2):
hsa-mir-421, hsa-mir-6807

microRNA set: NONHSAG007470
